# Unfavorable prognostic genes in Pancreatic Adenocarcinoma (validation) (part 2 of 2)

Organism: Homo sapiens
Source: Human Protein Atlas

Genes, continued:
- MRPS31: (potential, p 8.15e-4)
- MRTFB: (potential, p 4.05e-4)
- MSH6: (potential, p 2.16e-4)
- MSL3: (potential, p 9.55e-4)
- MSTO1: (potential, p 3.43e-4)
- MT2A: (validated, p 7.06e-4)
- MTBP: (potential, p 7.60e-5)
- MTERF1: (potential, p 3.72e-4)
- MTERF3: (potential, p 8.89e-4)
- MTHFD1L: (potential, p 1.56e-4)
- MTHFSD: (potential, p 7.23e-4)
- MTRF1: (potential, p 3.16e-4)
- MTRF1L (mitochondrial translation release factor 1 like): (potential, p 5.61e-4)
- MUC15: (validated, p 7.61e-6)
- MUC16: (validated, p 8.63e-5)
- MYNN: (potential, p 4.29e-4)
- MYO3A: (potential, p 8.57e-4)
- MYO5A: (potential, p 1.83e-4)
- N4BP1: (potential, p 2.88e-5)
- N4BP2: (potential, p 1.19e-4)
- NABP1: (potential, p 1.28e-4)
- NAF1: (potential, p 6.46e-4)
- NAMPT: (potential, p 4.04e-5)
- NAPRT: (potential, p 4.62e-4)
- NAT9: (potential, p 7.44e-4)
- NCOA3: (potential, p 1.55e-4)
- NDEL1: (potential, p 5.85e-4)
- NDUFS4: (potential, p 3.45e-4)
- NEDD1: (potential, p 8.86e-4)
- NELFCD: (potential, p 2.06e-4)
- NEMP2: (potential, p 8.31e-6)
- NEU3: (potential, p 8.99e-4)
- NFAT5 (nuclear factor of activated T cells 5): (potential, p 8.07e-4)
- NFKBIA: (potential, p 6.31e-4)
- NKX6-1: (potential, p 2.85e-4)
- NLK: (potential, p 1.13e-4)
- NLRC5: (potential, p 6.73e-5)
- NMD3: (validated, p 3.20e-4)
- NMI: (validated, p 7.40e-4)
- NMT1: (potential, p 1.24e-4)
- NOCT: (potential, p 5.83e-4)
- NOL10: (potential, p 9.63e-4)
- NOL3: (potential, p 3.87e-4)
- NPEPPS: (potential, p 1.07e-4)
- NPIPB11: (potential, p 3.28e-4)
- NPIPB12: (potential, p 5.41e-4)
- NPIPB3: (potential, p 5.81e-4)
- NPIPB4: (potential, p 5.81e-4)
- NPIPB5: (potential, p 5.58e-4)
- NPM2: (potential, p 1.17e-4)
- NRBF2: (potential, p 8.49e-4)
- NRBP2: (potential, p 2.39e-4)
- NRG1: (potential, p 3.77e-4)
- NRP1: (potential, p 1.01e-4)
- NSMCE2: (validated, p 3.86e-5)
- NTAQ1: (potential, p 1.80e-5)
- NUDCD1 (NudC domain containing 1): (potential, p 6.90e-4)
- NUF2: (potential, p 5.05e-4)
- NUP107: (validated, p 3.19e-4)
- NUP155: (potential, p 9.77e-4)
- NUP160: (potential, p 2.23e-6)
- NUP37: (potential, p 5.93e-4)
- NUP50 (nucleoporin 50): (potential, p 4.15e-4)
- NUP58: (potential, p 5.19e-4)
- NUP85: (potential, p 7.70e-4)
- ORC4: (validated, p 1.65e-4)
- ORC6 (origin recognition complex subunit 6): (validated, p 8.00e-5)
- OTUD1 (OTU deubiquitinase 1): (potential, p 2.08e-4)
- OTUD6B (OTU deubiquitinase 6B): (potential, p 3.98e-5)
- OTULIN: (potential, p 3.94e-4)
- P2RX5: (potential, p 3.97e-6)
- P2RY2 (purinergic receptor P2Y2): (validated, p 4.92e-4)
- PABIR2: (potential, p 3.70e-4)
- PABPC1L: (potential, p 1.72e-4)
- PAEP: (potential, p 8.37e-4)
- PAFAH1B1: (potential, p 9.16e-4)
- PAK4: (potential, p 4.10e-4)
- PAQR5: (validated, p 3.79e-4)
- PARP10 (poly(ADP-ribose) polymerase family member 10): (potential, p 5.47e-4)
- PARP11: (potential, p 8.71e-4)
- PARP12: (potential, p 3.86e-4)
- PARP14: (validated, p 1.46e-5)
- PASK: (potential, p 4.06e-4)
- PATL1: (validated, p 3.92e-5)
- PCED1A: (potential, p 8.77e-5)
- PCGF6: (potential, p 3.76e-4)
- PCNP (PEST proteolytic signal containing nuclear protein): (potential, p 8.12e-4)
- PDAP1: (potential, p 2.04e-4)
- PDCD10: (validated, p 6.09e-6)
- PDK1: (potential, p 3.66e-4)
- PDZD7: (potential, p 4.84e-4)
- PEAR1: (potential, p 5.74e-4)
- PEG10: (potential, p 2.50e-6)
- PFDN1: (potential, p 1.13e-4)
- PFDN4: (potential, p 4.30e-8)
- PFKFB4: (potential, p 2.51e-4)
- PHF20L1: (potential, p 6.91e-5)
- PHF21A: (potential, p 2.19e-4)
- PHRF1: (potential, p 2.09e-4)
- PI15: (potential, p 4.97e-4)
- PICALM: (potential, p 5.66e-4)
- PIF1: (potential, p 8.42e-4)
- PIK3C2A: (potential, p 6.06e-4)
- PIK3CD: (potential, p 2.14e-4)
- PIP5KL1: (potential, p 2.94e-4)
- PITPNB: (potential, p 1.07e-4)
- PITPNM2: (potential, p 7.14e-5)
- PKIB: (potential, p 5.91e-5)
- PKP1: (potential, p 1.82e-6)
- PLAG1: (potential, p 6.79e-5)
- PLCXD2: (potential, p 2.37e-4)
- PLEKHA8: (potential, p 2.34e-4)
- PLEKHF2: (potential, p 2.31e-4)
- PLEKHG2: (potential, p 2.68e-4)
- PLG: (potential, p 5.74e-4)
- PLGLB2: (potential, p 7.40e-4)
- PLK4: (potential, p 6.31e-4)
- PLOD3: (potential, p 7.18e-4)
- PLXNA1: (potential, p 4.38e-4)
- PLXNA3: (potential, p 1.77e-4)
- PMAIP1: (potential, p 2.37e-5)
- POLE2: (validated, p 2.21e-4)
- POLG2: (potential, p 1.14e-5)
- POLK: (potential, p 4.08e-4)
- POLM: (potential, p 6.63e-4)
- POLQ: (potential, p 3.86e-4)
- POLR2H: (potential, p 6.72e-4)
- POLR2K: (potential, p 3.36e-4)
- POLR3G: (potential, p 1.74e-5)
- PON3: (potential, p 2.99e-4)
- POTEF: (potential, p 7.16e-4)
- POTEI: (potential, p 9.00e-4)
- PPCDC: (potential, p 8.88e-4)
- PPFIA1: (potential, p 2.25e-5)
- PPFIA4: (potential, p 7.85e-4)
- PPME1: (potential, p 6.62e-5)
- PPP1R1C: (potential, p 8.77e-4)
- PPP6R3: (potential, p 3.46e-4)
- PPRC1: (potential, p 9.84e-4)
- PRELID3A: (potential, p 8.56e-4)
- PRKG2: (potential, p 2.91e-4)
- PRKRIP1: (potential, p 1.76e-4)
- PROSER2: (potential, p 8.30e-4)
- PRPF40A: (validated, p 7.39e-4)
- PRR4: (potential, p 4.89e-4)
- PRSS53: (potential, p 1.88e-5)
- PSPC1: (potential, p 5.22e-4)
- PTDSS2: (potential, p 1.28e-4)
- PTK2: (potential, p 7.77e-5)
- PTPN1: (potential, p 3.67e-4)
- PTPN2: (potential, p 8.17e-4)
- PTPRC: (potential, p 9.56e-4)
- PTPRE: (potential, p 1.97e-5)
- PTX3: (potential, p 2.29e-4)
- PXN: (potential, p 1.63e-5)
- PYHIN1: (potential, p 5.53e-4)
- RAB11B: (potential, p 4.82e-4)
- RAB24: (potential, p 3.75e-4)
- RAB3GAP2: (potential, p 2.30e-4)
- RABGEF1: (validated, p 5.58e-4)
- RAC2: (potential, p 2.76e-4)
- RAD51: (validated, p 2.27e-5)
- RAD51AP1: (validated, p 1.26e-5)
- RAD54B: (potential, p 7.11e-4)
- RAI1: (potential, p 6.44e-4)
- RALGAPB: (potential, p 5.80e-4)
- RALGPS2: (potential, p 9.29e-4)
- RARS2: (potential, p 5.92e-4)
- RASAL2: (potential, p 1.16e-4)
- RASSF7: (potential, p 2.77e-4)
- RBAK: (potential, p 2.74e-4)
- RBIS: (potential, p 2.55e-4)
- RBL1: (potential, p 3.06e-4)
- RBM19: (potential, p 4.73e-4)
- RBM39: (potential, p 5.36e-4)
- RBM41: (validated, p 7.74e-4)
- RBMS1: (potential, p 6.95e-4)
- RBP1: (potential, p 3.84e-4)
- RBPJL: (potential, p 6.91e-4)
- RDX (radixin): (potential, p 4.36e-8)
- REC8: (potential, p 9.02e-4)
- RECQL5: (potential, p 2.11e-4)
- REG1B: (potential, p 5.49e-4)
- RFC3: (potential, p 4.05e-4)
- RFC4: (validated, p 7.75e-5)
- RFWD3: (potential, p 1.50e-5)
- RFX3 (regulatory factor X3): (potential, p 2.83e-4)
- RGL3 (ral guanine nucleotide dissociation stimulator like 3): (potential, p 2.52e-4)
- RGPD8: (potential, p 4.65e-5)
- RGS14: (potential, p 1.60e-4)
- RGS17: (potential, p 3.76e-4)
- RGS19: (potential, p 6.46e-4)
- RGS20: (potential, p 3.92e-6)
- RHBDF1: (potential, p 4.57e-4)
- RHBG: (potential, p 3.20e-4)
- RHCG: (potential, p 2.31e-4)
- RHOD (ras homolog family member D): (validated, p 8.89e-4)
- RICTOR (RPTOR independent companion of MTOR complex 2): (potential, p 1.58e-4)
- RIMKLB: (potential, p 1.11e-4)
- RING1: (potential, p 9.67e-4)
- RINT1 (RAD50 interactor 1): (potential, p 5.81e-4)
- RIPOR1: (potential, p 4.12e-4)
- RMI2: (potential, p 8.51e-5)
- RND3: (potential, p 7.95e-4)
- RNF121 (ring finger protein 121): (potential, p 9.19e-4)
- RNF149: (potential, p 4.14e-4)
- RNF19A: (potential, p 2.84e-4)
- RNF40: (potential, p 6.72e-4)
- RNGTT: (potential, p 8.96e-5)
- RNMT: (potential, p 1.88e-4)
- RPAP3: (potential, p 5.73e-4)
- RPL17: (potential, p 2.24e-4)
- RPP30: (potential, p 1.02e-4)
- RPRD1B: (potential, p 7.77e-4)
- RRAS2: (validated, p 4.65e-4)
- RSF1: (validated, p 2.57e-4)
- RSPRY1: (potential, p 4.24e-5)
- RTEL1: (potential, p 1.66e-5)
- RUMY2: (potential, p 5.98e-5)
- S100PBP: (potential, p 7.36e-4)
- S1PR5: (potential, p 4.06e-4)
- SACK1A: (validated, p 6.79e-4)
- SAMD15: (potential, p 2.95e-4)
- SAP30BP: (potential, p 6.13e-4)
- SCEL: (validated, p 5.97e-4)
- SCFD1: (potential, p 2.89e-4)
- SCLT1: (potential, p 2.65e-4)
- SCNN1A: (validated, p 6.66e-4)
- SEC22A: (potential, p 8.83e-5)
- SEC61A2: (potential, p 8.37e-4)
- SEC61G: (potential, p 1.18e-4)
- SEMA4F: (potential, p 6.51e-4)
- SENP2 (SUMO specific peptidase 2): (potential, p 6.92e-4)
- SEPTIN10: (potential, p 7.58e-4)
- SERPINA1: (potential, p 1.93e-4)
- SERPINB13: (potential, p 5.13e-4)
- SERPINE2: (potential, p 1.02e-4)
- SERPINF2: (potential, p 9.39e-6)
- SERPINI1: (potential, p 9.86e-4)
- SERTAD2 (SERTA domain containing 2): (potential, p 1.16e-4)
- SF3B2: (potential, p 1.44e-4)
- SF3B6: (potential, p 6.21e-4)
- SFR1 (SWI5 dependent homologous recombination repair protein 1): (potential, p 5.88e-4)
- SFXN5 (sideroflexin 5): (potential, p 4.53e-4)
- SGK1: (potential, p 2.52e-4)
- SGO2: (validated, p 6.97e-4)
- SGPP1: (potential, p 2.67e-4)
- SH3BP2: (potential, p 6.60e-4)
- SH3TC1: (potential, p 1.64e-5)
- SHCBP1: (validated, p 5.21e-5)
- SHKBP1: (potential, p 4.18e-4)
- SHLD3: (potential, p 3.08e-4)
- SIX2: (potential, p 9.18e-4)
- SIX4: (potential, p 7.19e-5)
- SKA3: (validated, p 2.22e-4)
- SLC11A2: (potential, p 7.28e-4)
- SLC15A1: (potential, p 5.98e-4)
- SLC15A2: (potential, p 1.08e-4)
- SLC20A1: (potential, p 2.89e-4)
- SLC2A4RG: (potential, p 3.64e-4)
- SLC30A2: (potential, p 2.98e-4)
- SLC35E1: (potential, p 6.32e-4)
- SLC35F3: (potential, p 2.82e-4)
- SLC35F5: (potential, p 9.22e-4)
- SLC35G2: (potential, p 3.60e-4)
- SLC38A2: (potential, p 2.02e-4)
- SLC38A3: (potential, p 5.35e-4)
- SLC39A10 (solute carrier family 39 member 10): (validated, p 6.58e-4)
- SLC4A1AP: (potential, p 1.72e-4)
- SLC7A5: (potential, p 7.45e-4)
- SLF1: (potential, p 9.37e-4)
- SLF2: (potential, p 2.26e-4)
- SLU7: (potential, p 1.62e-4)
- SMARCA1: (potential, p 3.71e-5)
- SMC4: (validated, p 2.14e-4)
- SMCO2 (single-pass membrane protein with coiled-coil domains 2): (potential, p 9.65e-5)
- SMG1: (validated, p 1.90e-4)
- SMN1: (potential, p 7.63e-4)
- SMN2: (potential, p 2.50e-5)
- SMNDC1: (potential, p 4.32e-4)
- SMOC1: (potential, p 1.73e-4)
- SMURF1 (SMAD specific E3 ubiquitin protein ligase 1): (potential, p 1.75e-4)
- SMURF2: (potential, p 4.37e-4)
- SNCG: (validated, p 8.86e-5)
- SNRNP27: (potential, p 7.02e-4)
- SNRPA1: (potential, p 1.19e-5)
- SNX10: (potential, p 1.76e-4)
- SNX11: (potential, p 6.52e-4)
- SNX25: (potential, p 7.53e-4)
- SOSTDC1: (potential, p 5.23e-4)
- SP4: (potential, p 4.56e-4)
- SPAG9: (potential, p 4.25e-5)
- SPART: (potential, p 5.76e-4)
- SPC25: (potential, p 6.69e-4)
- SPDL1: (validated, p 8.16e-7)
- SPG7: (potential, p 3.27e-4)
- SPIRE1: (potential, p 1.19e-4)
- SPRR1B: (validated, p 2.11e-4)
- SPRR2D: (validated, p 1.02e-4)
- SPX: (potential, p 8.98e-4)
- SRD5A1: (potential, p 1.06e-4)
- SREK1IP1: (potential, p 5.06e-5)
- SRGAP1 (SLIT-ROBO Rho GTPase activating protein 1): (potential, p 9.01e-4)
- SRGAP2B: (potential, p 4.98e-4)
- SRP19: (potential, p 2.76e-4)
- SRPK2: (potential, p 9.25e-4)
- SRRD (SRR1 domain containing): (validated, p 6.39e-4)
- SRRM2: (potential, p 5.27e-4)
- SRSF7: (potential, p 4.17e-5)
- SS18L1: (potential, p 5.28e-5)
- STAG3: (potential, p 7.82e-4)
- STAM: (potential, p 6.22e-4)
- STARD3: (potential, p 1.32e-4)
- STARD4: (potential, p 2.26e-4)
- STAT4: (potential, p 8.36e-4)
- STC1: (potential, p 8.05e-4)
- STIP1: (potential, p 2.25e-6)
- STK11IP: (potential, p 5.32e-5)
- STK4: (potential, p 8.24e-5)
- STMN3: (potential, p 2.31e-8)
- STRAP: (potential, p 1.59e-4)
- STX16 (syntaxin 16): (potential, p 4.05e-4)
- SUB1 (SUB1 regulator of transcription): (potential, p 8.53e-5)
- SUFU: (potential, p 7.42e-4)
- SUGT1: (potential, p 2.13e-4)
- SULT2B1: (potential, p 6.87e-4)
- SUMO4: (potential, p 3.03e-4)
- SYT17: (potential, p 6.91e-6)
- TAF11: (potential, p 7.88e-4)
- TAF1D: (validated, p 3.98e-4)
- TAF2: (potential, p 9.70e-4)
- TAF4: (potential, p 9.57e-5)
- TAF7: (potential, p 7.91e-4)
- TANC1: (validated, p 7.48e-4)
- TANGO6 (transport and golgi organization 6 homolog): (potential, p 5.56e-6)
- TARS1: (potential, p 7.55e-6)
- TAS2R14: (potential, p 3.68e-6)
- TAS2R19: (potential, p 6.60e-4)
- TAS2R31: (potential, p 9.65e-4)
- TAS2R46 (taste 2 receptor member 46): (potential, p 7.78e-4)
- TASP1: (potential, p 3.37e-4)
- TBC1D23: (potential, p 4.83e-4)
- TBC1D8: (potential, p 8.15e-5)
- TBCA: (potential, p 7.35e-4)
- TCOF1: (potential, p 6.29e-4)
- TCP1: (potential, p 5.55e-4)
- TENT4A: (potential, p 6.62e-4)
- TFPI2: (potential, p 1.56e-4)
- TGM2: (potential, p 6.14e-5)
- THADA (THADA armadillo repeat containing): (potential, p 4.32e-4)
- THAP6: (potential, p 8.92e-4)
- THOC1: (potential, p 1.11e-4)
- THOC5: (potential, p 9.31e-4)
- THSD7A: (potential, p 7.07e-4)
- TIAL1: (potential, p 3.35e-4)
- TIAM1 (TIAM Rac1 associated GEF 1): (potential, p 1.56e-4)
- TIGIT: (potential, p 6.67e-4)
- TIMD4: (potential, p 5.62e-7)
- TLR6: (potential, p 4.13e-6)
- TMEM106A: (potential, p 2.57e-4)
- TMEM107: (potential, p 1.78e-4)
- TMEM126B: (potential, p 7.51e-4)
- TMEM156 (transmembrane protein 156): (potential, p 1.10e-4)
- TMEM167A: (potential, p 1.37e-4)
- TMEM18: (potential, p 2.04e-4)
- TMEM184A: (potential, p 8.54e-4)
- TMEM191C: (potential, p 7.35e-4)
- TMEM213: (potential, p 6.11e-4)
- TMEM40: (potential, p 6.31e-5)
- TMEM41A: (validated, p 4.53e-4)
- TMEM44: (validated, p 2.56e-4)
- TMEM65: (potential, p 7.74e-4)
- TMEM70: (potential, p 2.55e-5)
- TMEM74B: (potential, p 6.19e-4)
- TMPRSS11E: (potential, p 2.00e-8)
- TMSB10: (potential, p 3.89e-4)
- TNFRSF10C: (potential, p 2.66e-4)
- TNFRSF1A: (potential, p 5.97e-4)
- TNFRSF25: (potential, p 8.83e-4)
- TNNI2: (potential, p 4.21e-5)
- TNNT1: (validated, p 1.05e-5)
- TONSL: (potential, p 9.50e-5)
- TOP1 (DNA topoisomerase I): (potential, p 1.85e-5)
- TOP3A: (potential, p 2.29e-5)
- TOP6BL: (potential, p 3.52e-7)
- TOPBP1: (potential, p 4.09e-4)
- TOX2: (potential, p 3.41e-5)
- TPBG: (potential, p 1.85e-4)
- TPD52L2: (potential, p 4.30e-6)
- TPRKB: (validated, p 7.16e-4)
- TPST2: (potential, p 1.09e-4)
- TPX2: (validated, p 7.35e-4)
- TRA2A: (potential, p 1.08e-4)
- TRA2B: (potential, p 8.99e-4)
- TRAF1: (potential, p 2.51e-4)
- TRAIP: (potential, p 9.57e-4)
- TRAPPC8: (potential, p 4.01e-4)
- TRAT1: (potential, p 4.49e-4)
- TRIM17: (potential, p 2.63e-5)
- TRIM36: (potential, p 2.17e-4)
- TRIM56: (potential, p 9.86e-5)
- TRIM6: (potential, p 1.78e-4)
- TRIP10: (potential, p 1.30e-4)
- TRIP13: (potential, p 1.52e-4)
- TRIP4: (potential, p 6.61e-4)
- TROAP: (validated, p 4.13e-4)
- TRPC4AP: (potential, p 1.90e-4)
- TRPM8: (potential, p 8.66e-4)
- TRPS1: (validated, p 1.79e-4)
- TSC22D2: (potential, p 3.87e-4)
- TSLIG2: (potential, p 1.91e-4)
- TTC14: (potential, p 8.50e-4)
- TTC17: (potential, p 5.20e-4)
- TTC27: (validated, p 8.93e-5)
- TTC32: (potential, p 2.81e-4)
- TTC7A: (validated, p 7.20e-4)
- TTI1: (potential, p 4.27e-6)
- TTK: (validated, p 6.11e-4)
- TTLL4: (potential, p 6.06e-4)
- TUBB3: (potential, p 1.16e-5)
- TUG1: (potential, p 1.49e-4)
- TXNDC9: (potential, p 3.06e-5)
- TYMS: (validated, p 9.64e-4)
- UBA6: (potential, p 4.81e-5)
- UBAP2L: (potential, p 6.95e-4)
- UBE2B: (potential, p 2.64e-4)
- UBE2C: (validated, p 9.97e-4)
- UBE2I: (validated, p 3.42e-7)
- UBE2V1: (potential, p 2.94e-4)
- UBE2V2: (potential, p 2.50e-4)
- UBR5: (potential, p 5.27e-4)
- UBXN2A: (potential, p 3.48e-4)
- UBXN7: (potential, p 8.57e-5)
- UHRF2: (potential, p 1.33e-5)
- ULBP2: (potential, p 1.51e-4)
- UNC13D: (validated, p 5.79e-5)
- UPK1B (uroplakin 1B): (potential, p 7.60e-4)
- UPP1: (potential, p 1.76e-4)
- UQCRB: (potential, p 9.87e-6)
- USP32 (ubiquitin specific peptidase 32): (potential, p 1.01e-4)
- USP37: (potential, p 7.16e-4)
- USPL1: (potential, p 1.77e-4)
- UTP4: (potential, p 2.52e-4)
- UVSSA: (potential, p 1.42e-4)
- VAC14: (potential, p 3.35e-4)
- VAPB: (potential, p 8.27e-5)
- VCPKMT: (potential, p 9.40e-5)
- VEPH1: (validated, p 9.39e-4)
- VIRMA: (potential, p 1.09e-4)
- VMP1: (potential, p 5.43e-5)
- VPS13B: (potential, p 2.20e-4)
- VPS39: (potential, p 9.17e-4)
- VRK2: (potential, p 1.18e-4)
- VTI1A: (potential, p 4.44e-4)
- VWA7: (potential, p 7.01e-5)
- VWDE: (potential, p 1.42e-5)
- WASF1: (potential, p 8.91e-4)
- WBP11: (potential, p 3.43e-4)
- WDFY1 (WD repeat and FYVE domain containing 1): (potential, p 1.91e-4)
- WDFY2: (potential, p 1.79e-4)
- WEE1: (potential, p 7.67e-4)
- WNT10A: (potential, p 8.80e-4)
- WSB1 (WD repeat and SOCS box containing 1): (potential, p 2.47e-4)
- WTAP: (potential, p 1.23e-4)
- WWC2: (potential, p 9.52e-4)
- XAF1: (potential, p 1.39e-4)
- XPO1: (validated, p 9.55e-4)
- XPO6: (potential, p 1.23e-5)
- YAF2: (potential, p 2.84e-4)
- YARS1 (tyrosyl-tRNA synthetase 1): (potential, p 1.53e-4)
- YBX3 (Y-box binding protein 3): (potential, p 8.32e-4)
- YEATS2: (potential, p 5.99e-4)
- YJEFN3: (potential, p 3.98e-4)
- YKT6: (potential, p 8.23e-4)
- YWHAQ: (potential, p 2.27e-4)
- YWHAZ: (validated, p 1.48e-4)
- ZBED2: (validated, p 4.39e-4)
- ZBED8: (potential, p 6.29e-4)
- ZBTB10 (zinc finger and BTB domain containing 10): (potential, p 4.13e-5)
- ZBTB11: (potential, p 6.32e-4)
- ZBTB35: (potential, p 3.18e-4)
- ZBTB43: (potential, p 8.52e-4)
- ZC3H12C: (potential, p 4.62e-4)
- ZC3H3: (potential, p 1.58e-4)
- ZC3H7A: (potential, p 9.51e-4)
- ZCCHC2: (potential, p 1.90e-4)
- ZCRB1: (potential, p 3.31e-4)
- ZDBF2: (potential, p 3.81e-4)
- ZFAND1: (potential, p 8.30e-4)
- ZFAT: (potential, p 2.89e-4)
- ZFC3H1: (potential, p 7.77e-5)
- ZFHX3 (zinc finger homeobox 3): (potential, p 2.51e-4)
- ZGRF1: (potential, p 4.67e-4)
- ZHX1-C8orf76: (potential, p 1.13e-6)
- ZKSCAN5: (potential, p 7.20e-4)
- ZMIZ2: (potential, p 8.05e-4)
- ZNF202: (potential, p 2.75e-4)
- ZNF207: (potential, p 9.59e-4)
- ZNF251: (potential, p 4.89e-5)
- ZNF281: (potential, p 1.82e-4)
- ZNF335: (potential, p 8.27e-4)
- ZNF354B: (potential, p 5.28e-4)
- ZNF385A: (potential, p 4.85e-4)
- ZNF410: (potential, p 7.36e-4)
- ZNF430: (potential, p 7.53e-4)
- ZNF431 (zinc finger protein 431): (potential, p 1.06e-4)
- ZNF517: (potential, p 2.58e-4)
- ZNF519: (potential, p 2.84e-4)
- ZNF567: (potential, p 4.12e-4)
- ZNF594 (zinc finger protein 594): (potential, p 3.55e-4)
- ZNF623: (potential, p 1.27e-4)
- ZNF680 (zinc finger protein 680): (potential, p 3.78e-4)
- ZNF7: (potential, p 1.12e-4)
- ZNF736: (potential, p 1.69e-4)
- ZNF738: (potential, p 2.86e-4)
- ZNF75A: (potential, p 6.11e-4)
- ZNF85: (potential, p 5.27e-4)
- ZNF93: (potential, p 5.46e-4)
- ZUP1: (potential, p 1.08e-5)
